Organism: Mus musculus
Source: miEAA, GO Annotations indirect mature

microRNAs (3):
mmu-miR-19b-3p, mmu-miR-24-3p, mmu-miR-301b-3p

microRNA set: positive regulation of feeding behavior (GO:2000253)
